Relations of Homo sapiens PEX11A in curated interaction databases, through Pathway Commons

PEX11A interacts with AKAP1 (BioGRID) [PMID 34079125]; FIS1 (IntAct/BioGRID) [PMID 20826455]; HERC1 (BioGRID) [PMID 33961781]; NEDD8-MDP1 (BioGRID) [PMID 33961781]; PEX11G (IntAct/BioGRID) [PMID 20826455]; PEX19 (BioGRID/HPRD) [PMID 10704444, 20531392]; SUFU (IntAct/BioGRID) [PMID 28514442]; VCPIP1 (BioGRID) [PMID 33961781].